# Weill-Marchesani syndrome

Organism: Homo sapiens
Source: Enrichr library Rare Diseases AutoRIF ARCHS4 Predictions
Set type: genes associated with a disease
Resource: https://amp.pharm.mssm.edu/geneshot/

Genes (200):
ABI3BP ABL1 ACTN1 ADAM33 ADAMTS2 ADAMTS7 ADAMTSL1 ADGRA2 AFAP1 ALDH1L2 ANKRD52 ARHGEF17 ATP2B4 ATP8B2 BCAR1 BGN BMP1 C1R CALD1 CAVIN1 CCDC80 CCN1 CCN2 CD151 CD248
CDC42BPB CDC42EP1 CDH11 CEMIP CHPF2 CKAP4 CLIC4 CLMP CNOT12 COL12A1 COL16A1 COL18A1 COL1A1 COL1A2 COL3A1 COL4A2 COL5A1 COL5A2 COL6A1 COL6A2 COL6A3 COPZ2 CREB3L1 CRIM1 CYB5R3
CYTH3 DAB2 DDR2 EFEMP2 EHD2 ELN EMILIN1 ENG EPAS1 EVC EXT1 FBLN1 FBLN2 FBLN5 FBN1 FERMT2 FKBP10 FKBP9 FLNA FN1 FRMD6 FSTL1 GALNT10 GAS6 GPC1
GREM1 H6PD HDLBP HEG1 HSPG2 HTRA1 IGFBP4 IGFBP6 INF2 INPPL1 ISLR ITGA11 ITGB1 ITGB5 ITGBL1 JCAD KANK2 KIRREL1 LAMA2 LAMA4 LAMB1 LAMB2 LAMC1 LAMP1 LMNA
LMO7 LOX LOXL1 LOXL2 LRP1 LRP10 LRRC32 LTBP1 LTBP2 MAP3K6 MARVELD1 MEGF6 MFGE8 MICAL2 MMP14 MMP2 MRC2 MRGPRF MXRA7 MXRA8 MYH9 MYL9 MYLK MYO1C MYOF
NCOR2 NDST1 NEK7 NFATC4 NIBAN2 NID1 NID2 NOTCH2 NTN4 P3H3 PALM2AKAP2 PARVA PCDHGA12 PCDHGB5 PCOLCE PDGFRB PDLIM7 PIEZO1 PLOD1 PLXNB2 PLXND1 PODN POFUT2 PRRX1 PTK7
PXDC1 PXDN RAB11FIP5 RCN3 RECK RHBDF1 RPS6KA2 RRAS RRBP1 SASH1 SCARF2 SEC24D SEC61A1 SELENON SERPINH1 SH3PXD2A SH3PXD2B SHC1 SKI SLC12A4 SLC39A13 SLIT3 SMTN SNX33 SORBS3
SPARC SSC5D SYDE1 TAGLN TAOK2 TBC1D2B TEAD1 TGFBI THBS1 TIMP2 TLN1 TNS2 TPM4 TRAM2 TRIO TRIOBP TSPAN4 TWIST2 VASN VCL VEGFC WNT5B ZC3H7B ZNF469 ZSWIM8
